Organism: Homo sapiens
Source: MSigDB 2026.2.Hs, Human Phenotype Ontology

Members (7):
SERAC1 DNAJC19 HMGCL TIMM50 TAFAZZIN OPA3 HTRA2

Set: HP_3_METHYLGLUTARIC_ACIDURIA
3-Methylglutaric aciduria. An abnormally increased level of 3-hydroxy-3-methylglutaric acid in the urine. [PMID:19177531]
Exact source: HP:0003344
